# GOMF_PROTEIN_CONTAINING_COMPLEX_STABILIZING_ACTIVITY

Organism: Homo sapiens
Source: MSigDB 2026.2.Hs, GO molecular function

protein-containing complex stabilizing activity

Members (11):
TTI1, MAP7D2, AKAP8, ATPAF1, MAPT, MAP4, LIMA1, RGS9BP, TELO2, GNB5, MAP2

Exact source: GO:0140777
